Organism: Homo sapiens
Source: Enrichr library DisGeNET
Set type: genes associated with a disease
Resource: https://www.disgenet.org

Genes (143):
SDHAF1, OPA1, ROM1, BIN1, KLHL7, IFT172, NDUFS3, IFT140, RP2, ZNF408, PDE6G, RP1, MGME1, AGBL5, MT-ND6, GUCA1B, TUB, FAM161A, MT-TS1, MT-TS2, SCAPER, SUCLA2, NEK2, TTC8, MT-ND5,
COX10, DHDDS, ADA2, POMGNT1, TULP1, COX15, ARHGEF18, MT-TW, AHI1, MT-TV, RPE65, SDHA, MYMK, PDE6A, NDUFA2, RHO, SLC7A14, RPGR, ACTA1, RP9, KIF21A, CNGB1, PLXND1, MERTK, MYH2,
RGR, MAK, PRCD, SEMA4A, TOPORS, NDUFAF2, SLC9A6, IMPG2, CFAP418, BCS1L, PIEZO2, MT-TK, EYS, NDUFA10, PRPF31, SLC18A3, MUSK, SAG, SURF1, RYR1, MT-ND1, OFD1, HGSNAT, SPEG, IDH3B,
CHRND, IMPDH1, KIZ, SDHD, MT-TC, PROM1, REV3L, FSCN2, PRPF8, CLRN1, POLG, RDH12, MT-TQ, PRPF3, MT-CYB, CA4, SLC25A4, PABPN1, PDE6B, NR2E3, EARS2, NRL, PRPF6, ARL2BP, CHRNA1,
ECEL1, BEST1, LRAT, TSPYL1, BBS2, USH2A, CRX, MT-TL1, CERKL, CDHR1, NDUFS8, NPC1, SPATA7, FOXRED1, MT-CO3, GBA1, PRPH2, REEP6, SNRNP200, NDUFS4, TWNK, NDUFAF6, PLEC, NDUFA12, ZNF513,
PCARE, PRPF4, CRB1, CHRNB1, MT-CO2, ATXN2, MT-CO1, RLBP1, ABCA4, NDUFS7, LMOD3, NDUFA9, RBP3, MT-TF, CNGA1, MTRFR, CHRNE, ARL6

Gene list: Ophthalmoplegia
